Organism: Homo sapiens
Source: TFLink, small- and large-scale evidence (part 5 of 5)

Targets, continued:
SRCAP, SRCIN1, SRD5A1, SRD5A3, SREBF1, SREBF2, SREK1, SREK1IP1, SRF, SRFBP1, SRGAP1, SRGAP2, SRGAP2B, SRGAP2C, SRGAP3, SRGN, SRI, SRM, SRP14, SRP19, SRP54, SRP68, SRP72, SRP9, SRPK1,
SRPK2, SRPK3, SRPRA, SRPRB, SRPX2, SRR, SRRD, SRRM1, SRRM2, SRRM3, SRRM4, SRRM5, SRRT, SRSF1, SRSF10, SRSF11, SRSF12, SRSF2, SRSF3, SRSF4, SRSF5, SRSF6, SRSF7, SRSF8, SRSF9,
SRXN1, SS18, SS18L1, SS18L2, SSB, SSBP1, SSBP2, SSBP3, SSBP4, SSC4D, SSC5D, SSH1, SSH2, SSH3, SSNA1, SSPN, SSR1, SSR2, SSR3, SSR4, SSRP1, SST, SSTR1, SSTR2, SSTR5,
SSU72, SSUH2, SSX2IP, ST13, ST14, ST18, ST20, ST3GAL1, ST3GAL2, ST3GAL3, ST3GAL4, ST3GAL5, ST3GAL6, ST6GAL1, ST6GAL2, ST6GALNAC1, ST6GALNAC2, ST6GALNAC3, ST6GALNAC4, ST6GALNAC5, ST6GALNAC6, ST7, ST7L, ST8SIA1, ST8SIA2,
ST8SIA3, ST8SIA4, ST8SIA6, STAB1, STAB2, STAC, STAC2, STAG1, STAG2, STAG3, STAM, STAM2, STAMBP, STAMBPL1, STAP1, STAP2, STAR, STARD10, STARD13, STARD3, STARD3NL, STARD4, STARD5, STARD6, STARD7,
STARD9, STAT1, STAT2, STAT3, STAT5B, STAT6, STAU1, STAU2, STBD1, STC1, STC2, STEAP1, STEAP1B, STEAP2, STEAP3, STEAP4, STEEP1, STH, STIL, STIM1, STIM2, STIMATE, STIMATE-MUSTN1, STING1, STIP1,
STK10, STK11, STK11IP, STK16, STK17A, STK17B, STK24, STK25, STK26, STK3, STK31, STK32A, STK32B, STK32C, STK33, STK35, STK36, STK38, STK38L, STK39, STK4, STK40, STKLD1, STMN1, STMN3,
STMND1, STMP1, STN1, STOM, STOML1, STOML2, STON1, STON2, STOX1, STOX2, STPG1, STPG2, STRA6, STRA8, STRADA, STRADB, STRAP, STRBP, STRC, STRIP1, STRIP2, STRN, STRN3, STRN4, STT3A,
STT3B, STUB1, STUM, STX10, STX11, STX12, STX16, STX16-NPEPL1, STX17, STX18, STX19, STX1A, STX1B, STX2, STX3, STX4, STX5, STX6, STX7, STX8, STXBP1, STXBP2, STXBP3, STXBP4, STXBP5,
STXBP5L, STXBP6, STYK1, STYX, STYXL1, STYXL2, SUB1, SUCLA2, SUCLG1, SUCLG2, SUCNR1, SUCO, SUDS3, SUFU, SUGCT, SUGP1, SUGP2, SUGT1, SULF1, SULF2, SULT1A1, SULT1A2, SULT1E1, SULT2A1, SULT4A1,
SULT6B1, SUMF1, SUMF2, SUMO1, SUMO2, SUMO3, SUMO4, SUN1, SUN2, SUN3, SUN5, SUOX, SUPT16H, SUPT20H, SUPT3H, SUPT4H1, SUPT5H, SUPT6H, SUPT7L, SUPV3L1, SURF1, SURF2, SURF4, SURF6, SUSD1,
SUSD2, SUSD3, SUSD4, SUSD6, SUV39H2, SUZ12, SV2B, SVBP, SVEP1, SVIL, SVIP, SVOP, SWAP70, SWI5, SWSAP1, SWT1, SYAP1, SYBU, SYCE1L, SYCE2, SYCE3, SYCP2, SYCP3, SYDE2, SYF2,
SYK, SYMPK, SYN1, SYN2, SYN3, SYNC, SYNCRIP, SYNDIG1, SYNDIG1L, SYNE1, SYNE2, SYNE3, SYNE4, SYNGAP1, SYNGR1, SYNGR2, SYNGR3, SYNGR4, SYNJ1, SYNJ2, SYNJ2BP, SYNJ2BP-COX16, SYNM, SYNPO, SYNPO2,
SYNPR, SYNRG, SYP, SYPL1, SYPL2, SYS1, SYS1-DBNDD2, SYT1, SYT10, SYT11, SYT12, SYT13, SYT14, SYT16, SYT17, SYT3, SYT4, SYT5, SYT7, SYT8, SYTL1, SYTL2, SYTL3, SYTL5, SYVN1,
SZRD1, SZT2, TAAR1, TAB1, TAB2, TAB3, TAC4, TACC1, TACC2, TACC3, TACO1, TACR1, TACR2, TACSTD2, TADA1, TADA2B, TADA3, TAF1, TAF10, TAF11, TAF12, TAF13, TAF15, TAF1A, TAF1B,
TAF1C, TAF1D, TAF2, TAF3, TAF4, TAF4B, TAF5, TAF5L, TAF6, TAF6L, TAF7, TAF7L, TAF8, TAF9, TAF9B, TAFA2, TAFA3, TAFA4, TAFA5, TAFAZZIN, TAGAP, TAGLN, TAGLN2, TAL2, TALDO1,
TAMALIN, TAMM41, TANC1, TANGO2, TANGO6, TANK, TAOK1, TAOK2, TAOK3, TAP1, TAP2, TAPBP, TAPBPL, TAPT1, TARBP1, TARBP2, TARDBP, TARS1, TARS2, TARS3, TAS1R1, TAS1R3, TAS2R14, TAS2R19, TAS2R30,
TAS2R38, TASL, TASOR, TASOR2, TASP1, TAT, TATDN1, TATDN2, TATDN3, TAX1BP1, TAX1BP3, TBC1D1, TBC1D10A, TBC1D10B, TBC1D10C, TBC1D12, TBC1D13, TBC1D14, TBC1D15, TBC1D16, TBC1D17, TBC1D19, TBC1D2, TBC1D20, TBC1D22A,
TBC1D22B, TBC1D23, TBC1D24, TBC1D25, TBC1D28, TBC1D29P, TBC1D2B, TBC1D30, TBC1D31, TBC1D32, TBC1D4, TBC1D5, TBC1D7, TBC1D8, TBC1D8B, TBC1D9, TBC1D9B, TBCA, TBCB, TBCC, TBCCD1, TBCD, TBCE, TBCEL, TBCK,
TBK1, TBKBP1, TBL1X, TBL1XR1, TBL1Y, TBL2, TBL3, TBP, TBPL1, TBR1, TBX1, TBX10, TBX15, TBX18, TBX2, TBX20, TBX21, TBX3, TBX4, TBX6, TBXA2R, TBXAS1, TC2N, TCAF1, TCAF2,
TCAF2C, TCAIM, TCAP, TCEA1, TCEA2, TCEA3, TCEAL1, TCEAL3, TCEAL4, TCEAL8, TCEANC, TCEANC2, TCERG1, TCERG1L, TCF12, TCF15, TCF19, TCF20, TCF24, TCF25, TCF3, TCF4, TCF7, TCF7L1, TCF7L2,
TCFL5, TCHP, TCIM, TCIRG1, TCL1A, TCN1, TCN2, TCOF1, TCP1, TCP11, TCP11L1, TCP11L2, TCTA, TCTN1, TCTN2, TCTN3, TDG, TDP1, TDP2, TDRD1, TDRD10, TDRD15, TDRD3, TDRD6, TDRD7,
TDRD9, TDRKH, TDRP, TEAD1, TEAD2, TEAD3, TEAD4, TEC, TECPR1, TECPR2, TECR, TEDC1, TEDC2, TEF, TEFM, TEKT3, TEKT4, TEKTL1, TELO2, TEN1, TENM2, TENM3, TENM4, TENT2, TENT4A,
TENT4B, TENT5A, TENT5B, TENT5C, TEP1, TEPSIN, TERB1, TERF1, TERF2, TERF2IP, TES, TESC, TESK1, TESK2, TESMIN, TESPA1, TET1, TET2, TET3, TEX10, TEX12, TEX14, TEX2, TEX22, TEX26,
TEX261, TEX264, TEX30, TEX36, TEX38, TEX44, TEX48, TEX53, TEX54, TEX55, TEX9, TF, TFAM, TFAP2A, TFAP2C, TFAP4, TFB1M, TFB2M, TFCP2, TFCP2L1, TFDP1, TFDP2, TFE3, TFEB, TFEC,
TFF1, TFF3, TFG, TFIP11, TFPI, TFPT, TFR2, TFRC, TG, TGDS, TGFA, TGFB1, TGFB2, TGFB3, TGFBI, TGFBR1, TGFBR2, TGFBR3, TGIF1, TGIF2, TGIF2-RAB5IF, TGM2, TGM4, TGM5, TGOLN2,
TGS1, THADA, THAP1, THAP10, THAP11, THAP12, THAP2, THAP3, THAP4, THAP5, THAP6, THAP7, THAP8, THAP9, THBD, THBS1, THBS3, THBS4, THEM4, THEM5, THEM6, THEMIS2, THG1L, THNSL1, THOC1,
THOC2, THOC3, THOC5, THOC6, THOC7, THOP1, THRA, THRAP3, THRB, THSD4, THSD7A, THSD8, THTPA, THUMPD1, THUMPD2, THUMPD3, THYN1, TIA1, TIAL1, TIAM1, TIAM2, TICAM1, TICAM2, TICRR, TIE1,
TIFA, TIGAR, TIGD1, TIGD2, TIGD3, TIGD4, TIGD5, TIGD6, TIGD7, TIGIT, TIMCC, TIMELESS, TIMM10, TIMM10B, TIMM13, TIMM17A, TIMM17B, TIMM21, TIMM22, TIMM23, TIMM23B, TIMM29, TIMM44, TIMM50, TIMM8A,
TIMM8B, TIMM9, TIMMDC1, TIMP1, TIMP2, TIMP3, TINAG, TINAGL1, TINCR, TINF2, TIPARP, TIPE1, TIPE2, TIPIN, TIPRL, TIRAP, TJAP1, TJP1, TJP2, TJP3, TK1, TK2, TKFC, TKT, TKTL1,
TKTL2, TLCD1, TLCD3A, TLCD3B, TLCD4, TLCD4-RWDD3, TLCD5, TLDC2, TLE1, TLE2, TLE3, TLE4, TLE5, TLE6, TLK1, TLK2, TLL1, TLL2, TLN1, TLN2, TLNRD1, TLR1, TLR3, TLR4, TLR5,
TLR6, TLR7, TLR8, TM2D1, TM2D2, TM2D3, TM4SF1, TM4SF4, TM4SF5, TM7SF2, TM7SF3, TM9SF1, TM9SF2, TM9SF3, TM9SF4, TMA16, TMA7, TMBIM1, TMBIM4, TMBIM6, TMC1, TMC4, TMC5, TMC6, TMC7,
TMC8, TMCC1, TMCC2, TMCC3, TMCO1, TMCO5A, TMCO6, TMED1, TMED10, TMED2, TMED3, TMED4, TMED5, TMED6, TMED7, TMED8, TMED9, TMEFF1, TMEFF2, TMEM101, TMEM102, TMEM105, TMEM106A, TMEM106B, TMEM106C,
TMEM107, TMEM108, TMEM109, TMEM11, TMEM114, TMEM115, TMEM116, TMEM117, TMEM120A, TMEM120B, TMEM121, TMEM121B, TMEM123, TMEM126A, TMEM126B, TMEM127, TMEM128, TMEM129, TMEM130, TMEM131, TMEM131L, TMEM132A, TMEM132B, TMEM132C, TMEM132E,
TMEM134, TMEM135, TMEM138, TMEM140, TMEM141, TMEM143, TMEM144, TMEM145, TMEM147, TMEM14A, TMEM14B, TMEM14C, TMEM150A, TMEM150B, TMEM150C, TMEM151A, TMEM151B, TMEM154, TMEM156, TMEM158, TMEM160, TMEM161A, TMEM161B, TMEM163, TMEM164,
TMEM165, TMEM167A, TMEM167B, TMEM168, TMEM169, TMEM17, TMEM170A, TMEM170B, TMEM175, TMEM177, TMEM178B, TMEM179, TMEM179B, TMEM18, TMEM181, TMEM182, TMEM183A, TMEM184A, TMEM184B, TMEM184C, TMEM185A, TMEM185B, TMEM186, TMEM187, TMEM191B,
TMEM192, TMEM198, TMEM200A, TMEM200B, TMEM201, TMEM203, TMEM204, TMEM205, TMEM207, TMEM208, TMEM209, TMEM210, TMEM212, TMEM214, TMEM215, TMEM216, TMEM217, TMEM218, TMEM219, TMEM220, TMEM221, TMEM222, TMEM223, TMEM229A, TMEM229B,
TMEM230, TMEM231, TMEM232, TMEM234, TMEM237, TMEM238, TMEM240, TMEM242, TMEM243, TMEM245, TMEM248, TMEM25, TMEM250, TMEM253, TMEM254, TMEM255A, TMEM255B, TMEM256, TMEM256-PLSCR3, TMEM258, TMEM259, TMEM26, TMEM260, TMEM263, TMEM265,
TMEM266, TMEM267, TMEM268, TMEM270, TMEM271, TMEM272, TMEM273, TMEM33, TMEM35B, TMEM37, TMEM38A, TMEM38B, TMEM39A, TMEM39B, TMEM40, TMEM41A, TMEM41B, TMEM42, TMEM43, TMEM44, TMEM45A, TMEM45B, TMEM47, TMEM50A, TMEM50B,
TMEM51, TMEM52, TMEM52B, TMEM53, TMEM54, TMEM59, TMEM60, TMEM61, TMEM62, TMEM63A, TMEM63B, TMEM63C, TMEM64, TMEM65, TMEM67, TMEM68, TMEM69, TMEM70, TMEM72, TMEM74, TMEM74B, TMEM79, TMEM80, TMEM82, TMEM86A,
TMEM86B, TMEM87A, TMEM87B, TMEM88, TMEM89, TMEM8B, TMEM9, TMEM91, TMEM92, TMEM94, TMEM97, TMEM98, TMEM9B, TMF1, TMIGD1, TMIGD3, TMOD1, TMOD2, TMOD3, TMOD4, TMPO, TMPPE, TMPRSS11B, TMPRSS11F, TMPRSS13,
TMPRSS15, TMPRSS2, TMPRSS3, TMPRSS4, TMPRSS6, TMPRSS9, TMSB10, TMSB15A, TMSB15B, TMSB4X, TMT1A, TMT1B, TMTC1, TMTC2, TMTC3, TMTC4, TMUB1, TMUB2, TMX1, TMX2, TMX3, TMX4, TNC, TNF, TNFAIP1,
TNFAIP2, TNFAIP3, TNFAIP8, TNFRSF10A, TNFRSF10B, TNFRSF10C, TNFRSF11A, TNFRSF11B, TNFRSF12A, TNFRSF13B, TNFRSF13C, TNFRSF14, TNFRSF17, TNFRSF18, TNFRSF19, TNFRSF1A, TNFRSF1B, TNFRSF21, TNFRSF6B, TNFRSF8, TNFRSF9, TNFSF10, TNFSF11, TNFSF12, TNFSF13,
TNFSF13B, TNFSF14, TNFSF15, TNFSF18, TNFSF4, TNFSF8, TNFSF9, TNIK, TNIP1, TNIP2, TNK1, TNK2, TNKS, TNKS2, TNNC1, TNNC2, TNNI1, TNNI2, TNNI3K, TNNT1, TNNT2, TNPO1, TNPO2, TNPO3, TNR,
TNRC18, TNRC6A, TNRC6B, TNRC6C, TNS1, TNS2, TNS3, TOB1, TOB2, TOE1, TOGARAM1, TOGARAM2, TOLLIP, TOM1, TOM1L1, TOM1L2, TOMM20, TOMM20L, TOMM22, TOMM34, TOMM40, TOMM40L, TOMM5, TOMM6, TOMM7,
TOMM70, TONSL, TOP1, TOP1MT, TOP2A, TOP2B, TOP3A, TOP3B, TOP6BL, TOPBP1, TOPORS, TOR1A, TOR1AIP1, TOR1AIP2, TOR1B, TOR2A, TOR3A, TOR4A, TOX, TOX2, TOX3, TOX4, TP53, TP53BP1, TP53BP2,
TP53I11, TP53I13, TP53I3, TP53INP1, TP53INP2, TP53RK, TP63, TP73, TPBG, TPCN1, TPCN2, TPD52, TPD52L1, TPD52L2, TPGS1, TPGS2, TPH2, TPI1, TPK1, TPM1, TPM2, TPM3, TPM4, TPMT, TPP1,
TPP2, TPPP, TPPP3, TPR, TPRA1, TPRG1, TPRG1L, TPRKB, TPRN, TPST1, TPST2, TPT1, TPX2, TRA2A, TRA2B, TRABD, TRABD2A, TRABD2B, TRADD, TRAF1, TRAF3, TRAF3IP2, TRAF3IP3, TRAF4, TRAF5,
TRAF6, TRAF7, TRAFD1, TRAIP, TRAJ10, TRAJ11, TRAJ12, TRAJ20, TRAJ21, TRAJ24, TRAJ25, TRAJ26, TRAJ27, TRAJ28, TRAJ30, TRAJ34, TRAJ35, TRAJ41, TRAJ42, TRAJ44, TRAJ49, TRAJ53, TRAJ54, TRAJ61, TRAJ9,
TRAK1, TRAK2, TRAM1, TRAM1L1, TRAM2, TRANK1, TRAP1, TRAPPC1, TRAPPC10, TRAPPC11, TRAPPC12, TRAPPC13, TRAPPC14, TRAPPC2, TRAPPC2B, TRAPPC2L, TRAPPC3, TRAPPC4, TRAPPC5, TRAPPC6A, TRAPPC6B, TRAPPC8, TRAPPC9, TRARG1, TRAV1-2,
TRAV10, TRAV12-2, TRAV13-1, TRAV13-2, TRAV14DV4, TRAV16, TRAV17, TRAV18, TRAV2, TRAV20, TRAV22, TRAV25, TRAV3, TRAV36DV7, TRAV4, TRAV40, TRAV41, TRAV6, TRAV8-1, TRAV8-2, TRAV8-3, TRAV8-4, TRAV8-6, TRAV8-7, TRAV9-2,
TRBC2, TRBJ2-1, TRBJ2-2, TRBV13, TRBV14, TRBV16, TRBV2, TRBV20-1, TRBV20OR9-2, TRBV27, TRBV28, TRBV29-1, TRBV30, TRBV9, TRDMT1, TRDN, TREH, TREM1, TREML2, TRERF1, TREX1, TREX2, TRGJP, TRGJP2, TRGV1,
TRGV2, TRGV3, TRGV4, TRGV5, TRGV8, TRGV9, TRHDE, TRIAP1, TRIB1, TRIB2, TRIB3, TRIL, TRIM11, TRIM13, TRIM14, TRIM15, TRIM16, TRIM2, TRIM21, TRIM22, TRIM23, TRIM24, TRIM25, TRIM26, TRIM27,
TRIM28, TRIM29, TRIM3, TRIM31, TRIM32, TRIM33, TRIM34, TRIM35, TRIM36, TRIM37, TRIM38, TRIM39, TRIM4, TRIM40, TRIM41, TRIM44, TRIM45, TRIM46, TRIM47, TRIM5, TRIM50, TRIM52, TRIM54, TRIM55, TRIM56,
TRIM58, TRIM59, TRIM6, TRIM6-TRIM34, TRIM61, TRIM62, TRIM65, TRIM66, TRIM67, TRIM68, TRIM69, TRIM7, TRIM71, TRIM73, TRIM74, TRIM8, TRIML2, TRIO, TRIOBP, TRIP10, TRIP11, TRIP12, TRIP13, TRIP4, TRIP6,
TRIQK, TRIR, TRIT1, TRMO, TRMT1, TRMT10A, TRMT10B, TRMT10C, TRMT11, TRMT112, TRMT13, TRMT1L, TRMT2A, TRMT2B, TRMT44, TRMT5, TRMT6, TRMT61A, TRMT61B, TRMU, TRNAU1AP, TRNP1, TRNT1, TROAP, TRPC1,
TRPC4, TRPC4AP, TRPC7, TRPM2, TRPM3, TRPM4, TRPM7, TRPM8, TRPS1, TRPT1, TRPV1, TRPV2, TRPV3, TRUB1, TRUB2, TSACC, TSC1, TSC2, TSC22D1, TSC22D2, TSC22D3, TSC22D4, TSEN15, TSEN2, TSEN34,
TSEN54, TSFM, TSG101, TSGA10, TSGA10IP, TSHR, TSHZ1, TSHZ2, TSHZ3, TSKU, TSLIG1, TSLIG2, TSLIG3A, TSLIG3B, TSLIG3C, TSN, TSNARE1, TSNAX, TSNAX-DISC1, TSNAXIP1, TSPAN1, TSPAN10, TSPAN11, TSPAN12, TSPAN13,
TSPAN14, TSPAN15, TSPAN17, TSPAN18, TSPAN19, TSPAN3, TSPAN31, TSPAN32, TSPAN33, TSPAN4, TSPAN5, TSPAN6, TSPAN7, TSPAN8, TSPAN9, TSPEAR, TSPOAP1, TSPYL1, TSPYL2, TSPYL4, TSPYL5, TSR1, TSR2, TSR3, TSSC4,
TSSK3, TSSK4, TSSK6, TST, TSTD1, TSTD2, TSTD3P, TTBK1, TTBK2, TTC1, TTC12, TTC13, TTC14, TTC16, TTC17, TTC19, TTC21A, TTC21B, TTC22, TTC23, TTC23L, TTC24, TTC27, TTC28, TTC29,
TTC3, TTC31, TTC32, TTC33, TTC34, TTC38, TTC39A, TTC39B, TTC39C, TTC4, TTC5, TTC6, TTC7A, TTC7B, TTC8, TTC9, TTC9B, TTC9C, TTF1, TTF2, TTI1, TTI2, TTK, TTL, TTLL1,
TTLL10, TTLL11, TTLL12, TTLL13, TTLL2, TTLL3, TTLL4, TTLL5, TTLL6, TTLL7, TTLL9, TTN, TTPAL, TTR, TTYH1, TTYH2, TTYH3, TUB, TUBA1A, TUBA1B, TUBA1C, TUBA4A, TUBA4B, TUBA8, TUBB,
TUBB2A, TUBB2B, TUBB3, TUBB4A, TUBB4B, TUBB6, TUBB8, TUBD1, TUBE1, TUBG1, TUBG2, TUBGCP2, TUBGCP3, TUBGCP4, TUBGCP5, TUBGCP6, TUFM, TUFT1, TULP2, TULP3, TULP4, TUNAR, TUSC2, TUSC3, TUT1,
TUT4, TUT7, TVP23A, TVP23B, TVP23C, TWF1, TWF2, TWIST1, TWIST2, TWNK, TWSG1, TXK, TXLNA, TXLNB, TXLNG, TXN, TXN2, TXNDC11, TXNDC12, TXNDC15, TXNDC16, TXNDC17, TXNDC5, TXNDC9, TXNIP,
TXNL1, TXNL4A, TXNL4B, TXNRD1, TXNRD2, TXNRD3, TYK2, TYMP, TYMS, TYRO3, TYSND1, TYW1, TYW1B, TYW2, TYW3, TYW5, TZMP1, U2AF1, U2AF1L4, U2AF2, U2SURP, UACA, UAP1, UAP1L1, UBA1,
UBA2, UBA3, UBA5, UBA52, UBA6, UBA7, UBAC1, UBAC2, UBALD1, UBALD2, UBAP1, UBAP2, UBAP2L, UBASH3B, UBB, UBC, UBE2A, UBE2B, UBE2C, UBE2D1, UBE2D2, UBE2D3, UBE2D4, UBE2E1, UBE2E2,
UBE2E3, UBE2F, UBE2F-SCLY, UBE2G1, UBE2G2, UBE2H, UBE2I, UBE2J1, UBE2J2, UBE2K, UBE2L3, UBE2L5, UBE2L6, UBE2M, UBE2N, UBE2O, UBE2Q1, UBE2Q2, UBE2Q2P16, UBE2QL1, UBE2R2, UBE2S, UBE2T, UBE2U, UBE2V1,
UBE2V2, UBE2W, UBE2Z, UBE3A, UBE3B, UBE3C, UBE3D, UBE4A, UBE4B, UBFD1, UBIAD1, UBL3, UBL5, UBL7, UBLCP1, UBN1, UBN2, UBOX5, UBP1, UBQLN1, UBQLN2, UBQLN4, UBR1, UBR2, UBR3,
UBR4, UBR5, UBR7, UBTD1, UBTD2, UBTF, UBXN1, UBXN10, UBXN11, UBXN2A, UBXN2B, UBXN4, UBXN6, UBXN7, UBXN8, UCHL1, UCHL3, UCHL5, UCK1, UCK2, UCKL1, UCN, UCP2, UCP3, UEVLD,
UFC1, UFD1, UFL1, UFM1, UFSP1, UFSP2, UGCG, UGDH, UGGT1, UGGT2, UGP2, UGT1A5, UGT1A9, UGT2A3, UGT2B10, UGT2B11, UGT2B28, UGT2B4, UGT2B7, UGT3A1, UGT8, UHMK1, UHRF2, UIMC1, ULBP1,
ULBP2, ULBP3, ULK1, ULK2, ULK3, ULK4, UMAD1, UMODL1, UMPS, UNC119, UNC119B, UNC13A, UNC13B, UNC13C, UNC13D, UNC45A, UNC45B, UNC50, UNC5A, UNC5B, UNC5C, UNC5CL, UNC5D, UNC79, UNC80,
UNC93B1, UNCX, UNG, UNK, UNKL, UPF1, UPF2, UPF3A, UPF3B, UPK1B, UPK2, UPK3A, UPK3B, UPK3BL1, UPK3BL2, UPP1, UPP2, UPRT, UQCC1, UQCC2, UQCC3, UQCC4, UQCC5, UQCC6, UQCR10,
UQCR11, UQCRB, UQCRC1, UQCRC2, UQCRFS1, UQCRH, UQCRQ, URB1, URB2, URGCP, URGCP-MRPS24, URI1, URM1, UROD, UROS, USB1, USE1, USF1, USF2, USF3, USH1C, USH1G, USHBP1, USO1, USP1,
USP10, USP11, USP12, USP13, USP14, USP15, USP16, USP17L24, USP18, USP19, USP2, USP20, USP21, USP22, USP24, USP25, USP27X, USP28, USP3, USP30, USP31, USP32, USP33, USP34, USP35,
USP36, USP37, USP38, USP39, USP4, USP40, USP42, USP43, USP44, USP45, USP46, USP47, USP48, USP49, USP5, USP51, USP53, USP54, USP6NL, USP7, USP8, USP9X, USP9Y, USPL1, UST,
UTP11, UTP14A, UTP15, UTP18, UTP20, UTP23, UTP25, UTP3, UTP4, UTP6, UTRN, UTS2B, UTY, UVRAG, UVSSA, UXS1, UXT, VAC14, VAMP1, VAMP2, VAMP3, VAMP4, VAMP7, VAMP8, VANGL2,
VAPA, VAPB, VARS1, VARS2, VASH1, VASH2, VASP, VAT1, VAT1L, VAV1, VAV2, VAV3, VAX1, VAX2, VBP1, VCAN, VCF1, VCF2, VCL, VCP, VCPIP1, VCPKMT, VDAC1, VDAC2, VDAC3,
VDR, VEGFA, VEGFB, VEGFC, VEPH1, VEZF1, VEZT, VGF, VGLL1, VGLL3, VGLL4, VHL, VIL1, VILL, VIM, VIPAS39, VIPR1, VIRMA, VKORC1, VKORC1L1, VLDLR, VMA12, VMA21, VMA22, VMAC,
VMO1, VMP1, VN1R2, VNN1, VNN2, VNN3P, VOPP1, VPREB1, VPREB3, VPS11, VPS13A, VPS13B, VPS13C, VPS13D, VPS16, VPS18, VPS25, VPS26A, VPS26B, VPS26C, VPS28, VPS29, VPS33A, VPS33B, VPS35,
VPS35L, VPS36, VPS37A, VPS37B, VPS37C, VPS37D, VPS39, VPS41, VPS45, VPS4A, VPS4B, VPS50, VPS51, VPS52, VPS53, VPS54, VPS72, VPS8, VPS9D1, VRK1, VRK2, VRK3, VRTN, VSIG1, VSIG10,
VSIR, VSNL1, VSTM2A, VSTM2B, VSTM2L, VSTM4, VSTM5, VSX1, VTA1, VTI1A, VTI1B, VTN, VWA1, VWA2, VWA3A, VWA3B, VWA5A, VWA5B1, VWA5B2, VWA7, VWA8, VWC2L, VWCE, VWDE, VWF,
VXN, WAC, WAPL, WARS1, WARS2, WAS, WASF1, WASF2, WASF3, WASHC2A, WASHC2C, WASHC3, WASHC4, WASHC5, WASL, WBP1, WBP11, WBP1L, WBP2, WBP2NL, WBP4, WDCP, WDFY1, WDFY2, WDFY3,
WDFY4, WDHD1, WDPCP, WDR1, WDR11, WDR12, WDR13, WDR17, WDR18, WDR19, WDR20, WDR24, WDR25, WDR26, WDR27, WDR3, WDR31, WDR33, WDR35, WDR36, WDR37, WDR38, WDR4, WDR41, WDR43,
WDR44, WDR45, WDR45B, WDR46, WDR47, WDR48, WDR5, WDR53, WDR54, WDR55, WDR59, WDR5B, WDR6, WDR62, WDR7, WDR70, WDR73, WDR74, WDR75, WDR76, WDR77, WDR81, WDR82, WDR83, WDR83OS,
WDR86, WDR87, WDR88, WDR89, WDR90, WDR91, WDR93, WDR97, WDSUB1, WDTC1, WEE1, WFDC1, WFDC10B, WFDC2, WFDC3, WFIKKN1, WFS1, WHAMM, WHR1, WHRN, WIF1, WIPF1, WIPF2, WIPF3, WIPI1,
WIPI2, WIZ, WLS, WNK1, WNK2, WNK3, WNK4, WNT1, WNT10A, WNT10B, WNT11, WNT16, WNT2, WNT2B, WNT4, WNT5A, WNT5B, WNT6, WNT7A, WNT7B, WNT9A, WNT9B, WRAP53, WRAP73, WRN,
WRNIP1, WSB1, WSB2, WSCD1, WSCD2, WT1, WTAP, WTIP, WWC1, WWC2, WWC3, WWOX, WWP1, WWP2, WWTR1, XAB2, XBP1, XDH, XIAP, XK, XKR4, XKR6, XKR7, XKR8, XKR9,
XKRX, XPA, XPC, XPNPEP1, XPNPEP2, XPNPEP3, XPO1, XPO4, XPO5, XPO6, XPO7, XPOT, XPR1, XRCC1, XRCC2, XRCC3, XRCC4, XRCC5, XRCC6, XRN1, XRN2, XRRA1, XTBD1, XXYLT1, XYLB,
XYLT1, XYLT2, YAE1, YAF2, YAP1, YARS1, YARS2, YBEY, YBX1, YBX2, YBX3, YDJC, YEATS2, YEATS4, YES1, YIF1A, YIF1B, YIPF1, YIPF2, YIPF3, YIPF4, YIPF5, YIPF6, YIPF7, YJEFN3,
YJU2, YJU2B, YKT6, YLPM1, YME1L1, YOD1, YPEL1, YPEL2, YPEL3, YPEL4, YPEL5, YRDC, YTHDC1, YTHDC2, YTHDF1, YTHDF2, YTHDF3, YWHAB, YWHAE, YWHAG, YWHAH, YWHAQ, YWHAZ, YY1, YY1AP1,
ZACN, ZAP70, ZAR1L, ZBBX, ZBED10P, ZBED11, ZBED3, ZBED4, ZBED5, ZBED6, ZBED8, ZBED8L, ZBP1, ZBTB1, ZBTB10, ZBTB11, ZBTB12, ZBTB14, ZBTB16, ZBTB17, ZBTB18, ZBTB2, ZBTB20, ZBTB21, ZBTB22,
ZBTB24, ZBTB25, ZBTB26, ZBTB3, ZBTB32, ZBTB33, ZBTB34, ZBTB35, ZBTB37, ZBTB38, ZBTB39, ZBTB4, ZBTB40, ZBTB41, ZBTB42, ZBTB43, ZBTB44, ZBTB45, ZBTB46, ZBTB47, ZBTB48, ZBTB49, ZBTB5, ZBTB6, ZBTB7A,
ZBTB7B, ZBTB7C, ZBTB8A, ZBTB8B, ZBTB9, ZC2HC1A, ZC2HC1B, ZC2HC1C, ZC3H10, ZC3H11A, ZC3H11D, ZC3H12A, ZC3H12C, ZC3H12D, ZC3H13, ZC3H14, ZC3H15, ZC3H18, ZC3H3, ZC3H4, ZC3H6, ZC3H7A, ZC3H7B, ZC3H8, ZC3HAV1,
ZC3HAV1L, ZC3HC1, ZC4H2, ZCCHC10, ZCCHC12, ZCCHC14, ZCCHC17, ZCCHC18, ZCCHC2, ZCCHC24, ZCCHC3, ZCCHC4, ZCCHC7, ZCCHC8, ZCCHC9, ZCRB1, ZCWPW1, ZCWPW2, ZDBF2, ZDHHC1, ZDHHC12, ZDHHC13, ZDHHC14, ZDHHC16, ZDHHC17,
ZDHHC18, ZDHHC2, ZDHHC20, ZDHHC21, ZDHHC22, ZDHHC23, ZDHHC24, ZDHHC3, ZDHHC4, ZDHHC5, ZDHHC6, ZDHHC7, ZDHHC8, ZDHHC9, ZEB1, ZEB2, ZER1, ZFAND1, ZFAND2A, ZFAND2B, ZFAND3, ZFAND4, ZFAND5, ZFAND6, ZFAT,
ZFC3H1, ZFHX2, ZFHX3, ZFHX4, ZFP1, ZFP14, ZFP2, ZFP3, ZFP30, ZFP36, ZFP36L1, ZFP36L2, ZFP37, ZFP41, ZFP42, ZFP57, ZFP62, ZFP64, ZFP69, ZFP69B, ZFP82, ZFP90, ZFP91, ZFP91-CNTF, ZFPL1,
ZFPM1, ZFPM2, ZFR, ZFR2, ZFTA, ZFTRAF1, ZFX, ZFY, ZFYVE1, ZFYVE16, ZFYVE19, ZFYVE21, ZFYVE26, ZFYVE27, ZFYVE28, ZFYVE9, ZG16B, ZGPAT, ZGRF1, ZHX1, ZHX1-C8orf76, ZHX2, ZHX3, ZIC1, ZIC2,
ZIC3, ZIC4, ZIC5, ZIK1, ZKSCAN1, ZKSCAN2, ZKSCAN3, ZKSCAN4, ZKSCAN5, ZKSCAN8, ZMAT1, ZMAT2, ZMAT3, ZMAT4, ZMAT5, ZMIZ1, ZMIZ2, ZMPSTE24, ZMYM1, ZMYM2, ZMYM3, ZMYM4, ZMYM5, ZMYM6, ZMYND10,
ZMYND11, ZMYND12, ZMYND15, ZMYND19, ZMYND8, ZNF10, ZNF101, ZNF106, ZNF112, ZNF114, ZNF117, ZNF12, ZNF121, ZNF133, ZNF134, ZNF135, ZNF136, ZNF138, ZNF140, ZNF141, ZNF142, ZNF143, ZNF146, ZNF148, ZNF154,
ZNF155, ZNF16, ZNF160, ZNF165, ZNF169, ZNF17, ZNF174, ZNF175, ZNF177, ZNF18, ZNF180, ZNF181, ZNF182, ZNF184, ZNF185, ZNF189, ZNF19, ZNF195, ZNF197, ZNF2, ZNF20, ZNF200, ZNF202, ZNF205, ZNF207,
ZNF211, ZNF212, ZNF213, ZNF214, ZNF215, ZNF217, ZNF219, ZNF22, ZNF221, ZNF223, ZNF224, ZNF225, ZNF226, ZNF227, ZNF23, ZNF230, ZNF232, ZNF233, ZNF234, ZNF235, ZNF236, ZNF239, ZNF24, ZNF248, ZNF25,
ZNF250, ZNF251, ZNF253, ZNF254, ZNF256, ZNF26, ZNF260, ZNF263, ZNF264, ZNF266, ZNF267, ZNF268, ZNF274, ZNF275, ZNF276, ZNF277, ZNF28, ZNF280C, ZNF280D, ZNF281, ZNF282, ZNF283, ZNF284, ZNF285, ZNF286A,
ZNF286B, ZNF287, ZNF292, ZNF296, ZNF3, ZNF30, ZNF300, ZNF302, ZNF304, ZNF316, ZNF317, ZNF318, ZNF319, ZNF32, ZNF320, ZNF321P, ZNF322, ZNF324, ZNF324B, ZNF326, ZNF329, ZNF331, ZNF333, ZNF334, ZNF335,
ZNF337, ZNF33A, ZNF33B, ZNF34, ZNF341, ZNF343, ZNF345, ZNF346, ZNF347, ZNF35, ZNF350, ZNF354A, ZNF354B, ZNF354C, ZNF362, ZNF365, ZNF366, ZNF367, ZNF37A, ZNF382, ZNF383, ZNF384, ZNF385A, ZNF385B, ZNF385D,
ZNF391, ZNF394, ZNF395, ZNF396, ZNF397, ZNF398, ZNF407, ZNF408, ZNF41, ZNF410, ZNF414, ZNF416, ZNF417, ZNF418, ZNF419, ZNF420, ZNF423, ZNF425, ZNF426, ZNF428, ZNF43, ZNF431, ZNF432, ZNF433, ZNF436,
ZNF438, ZNF44, ZNF440, ZNF441, ZNF442, ZNF443, ZNF444, ZNF445, ZNF446, ZNF449, ZNF45, ZNF451, ZNF460, ZNF461, ZNF462, ZNF467, ZNF469, ZNF470, ZNF471, ZNF473, ZNF474, ZNF48, ZNF483, ZNF484, ZNF485,
ZNF487, ZNF488, ZNF490, ZNF491, ZNF493, ZNF496, ZNF497, ZNF500, ZNF501, ZNF503, ZNF507, ZNF510, ZNF511, ZNF511-PRAP1, ZNF512, ZNF512B, ZNF513, ZNF514, ZNF516, ZNF517, ZNF518A, ZNF518B, ZNF519, ZNF521, ZNF524,
ZNF525, ZNF526, ZNF527, ZNF529, ZNF530, ZNF532, ZNF536, ZNF540, ZNF541, ZNF543, ZNF544, ZNF546, ZNF547, ZNF548, ZNF549, ZNF550, ZNF551, ZNF552, ZNF554, ZNF555, ZNF556, ZNF557, ZNF558, ZNF559, ZNF560,
ZNF561, ZNF562, ZNF563, ZNF564, ZNF565, ZNF566, ZNF567, ZNF568, ZNF569, ZNF57, ZNF570, ZNF571, ZNF572, ZNF573, ZNF574, ZNF575, ZNF576, ZNF577, ZNF578, ZNF579, ZNF580, ZNF581, ZNF582, ZNF583, ZNF584,
ZNF585A, ZNF585B, ZNF586, ZNF587, ZNF587B, ZNF589, ZNF592, ZNF593, ZNF594, ZNF596, ZNF598, ZNF599, ZNF600, ZNF605, ZNF606, ZNF607, ZNF608, ZNF609, ZNF610, ZNF611, ZNF613, ZNF614, ZNF615, ZNF616, ZNF619,
ZNF620, ZNF621, ZNF622, ZNF623, ZNF624, ZNF627, ZNF628, ZNF629, ZNF630, ZNF638, ZNF639, ZNF641, ZNF644, ZNF646, ZNF649, ZNF652, ZNF653, ZNF654, ZNF655, ZNF658, ZNF664, ZNF665, ZNF667, ZNF668, ZNF669,
ZNF670, ZNF670-ZNF695, ZNF671, ZNF672, ZNF674, ZNF675, ZNF677, ZNF678, ZNF680, ZNF681, ZNF682, ZNF684, ZNF687, ZNF688, ZNF689, ZNF691, ZNF692, ZNF695, ZNF696, ZNF697, ZNF699, ZNF7, ZNF70, ZNF700, ZNF701,
ZNF703, ZNF704, ZNF705A, ZNF705EP, ZNF706, ZNF707, ZNF708, ZNF709, ZNF710, ZNF711, ZNF713, ZNF714, ZNF721, ZNF724, ZNF726, ZNF730, ZNF736, ZNF738, ZNF74, ZNF740, ZNF746, ZNF747, ZNF749, ZNF75A, ZNF75D,
ZNF76, ZNF761, ZNF763, ZNF764, ZNF766, ZNF768, ZNF77, ZNF770, ZNF771, ZNF773, ZNF774, ZNF775, ZNF776, ZNF777, ZNF778, ZNF780A, ZNF780B, ZNF781, ZNF782, ZNF783, ZNF784, ZNF785, ZNF786, ZNF787, ZNF788P,
ZNF789, ZNF79, ZNF790, ZNF791, ZNF792, ZNF793, ZNF799, ZNF8, ZNF800, ZNF804A, ZNF805, ZNF808, ZNF81, ZNF813, ZNF814, ZNF816, ZNF821, ZNF823, ZNF827, ZNF829, ZNF83, ZNF830, ZNF831, ZNF835, ZNF836,
ZNF837, ZNF839, ZNF84, ZNF843, ZNF844, ZNF845, ZNF846, ZNF85, ZNF852, ZNF860, ZNF862, ZNF865, ZNF875, ZNF878, ZNF879, ZNF880, ZNF888, ZNF891, ZNF90, ZNF91, ZNF92, ZNF99, ZNFX1, ZNG1A, ZNG1B,
ZNG1C, ZNG1E, ZNG1F, ZNHIT1, ZNHIT2, ZNHIT3, ZNHIT6, ZNRD2, ZNRF1, ZNRF2, ZNRF3, ZP1, ZP3, ZPBP, ZPR1, ZRANB2, ZRANB3, ZRSR2, ZSCAN10, ZSCAN12, ZSCAN16, ZSCAN18, ZSCAN2, ZSCAN20, ZSCAN21,
ZSCAN22, ZSCAN23, ZSCAN25, ZSCAN26, ZSCAN29, ZSCAN30, ZSCAN31, ZSCAN32, ZSCAN5A, ZSCAN9, ZSWIM2, ZSWIM3, ZSWIM4, ZSWIM5, ZSWIM6, ZSWIM7, ZSWIM8, ZSWIM9, ZUP1, ZW10, ZWILCH, ZWINT, ZXDA, ZXDB, ZXDC,
ZYG11B, ZYX, ZZEF1, ZZZ3

Transcription factor: FOXP1 (forkhead box P1)
